Organism: Mus musculus
Source: miEAA, GO Annotations indirect mature

microRNAs (14):
- mmu-miR-129-5p
- mmu-miR-136-5p
- mmu-miR-139-5p
- mmu-miR-150-5p
- mmu-miR-17-5p
- mmu-miR-187-3p
- mmu-miR-223-3p
- mmu-miR-301b-3p
- mmu-miR-3064-3p
- mmu-miR-3110-5p
- mmu-miR-376a-3p
- mmu-miR-5125
- mmu-miR-5127
- mmu-miR-541-5p

microRNA set: mismatch repair (GO:0006298)
